regulation of NADP metabolic process
Canis lupus familiaris, Gene Ontology annotations

Any process that modulates the frequency, rate or extent of NADP metabolic process.

Identifier: GO:1902031
Synonyms: regulation of NADP (oxidized) metabolic process; regulation of NADP (oxidized) metabolism; regulation of NADP (reduced) metabolic process; regulation of NADP (reduced) metabolism; regulation of NADP metabolism; regulation of NADPH metabolic process
Parent terms: is a regulation of purine nucleotide metabolic process
Regulates: regulates NADP+ metabolic process
Child terms with annotated genes: regulation of pentose-phosphate shunt (1)
Aspect: biological process
Evidence codes: IEA electronic annotation

Genes annotated directly (1):
- ME2 (malic enzyme 2): involved in, IEA

Further genes annotated to more specific terms (1):
TIGAR
